# Nephrogenic diabetes insipidus ORPHA:223

Organism: Homo sapiens
Source: Enrichr library Orphanet Augmented 2021
Set type: genes associated with a disease
Resource: http://www.orphadata.org/

Genes (102):
- CYTH4 (cytohesin 4)
- MCCD1 (mitochondrial coiled-coil domain 1)
- UNC13D (unc-13 homolog D)
- AVPR2 (arginine vasopressin receptor 2)
- ITGAM (integrin subunit alpha M)
- CRIP1 (cysteine rich protein 1)
- TMEM174 (transmembrane protein 174)
- MFSD6L (major facilitator superfamily domain containing 6 like)
- S1PR4 (sphingosine-1-phosphate receptor 4)
- PARP10 (poly(ADP-ribose) polymerase family member 10)
- WAS (WASP actin nucleation promoting factor)
- APOBR (apolipoprotein B receptor)
- WDFY4 (WDFY family member 4)
- TMC8 (transmembrane channel like 8)
- DNAH1 (dynein axonemal heavy chain 1)
- EXOC3 (exocyst complex component 3)
- ARHGAP45 (Rho GTPase activating protein 45)
- ITGAL (integrin subunit alpha L)
- GNA15 (G protein subunit alpha 15)
- TNFSF13 (TNF superfamily member 13)
- CCDC17 (coiled-coil domain containing 17)
- SLC5A10 (solute carrier family 5 member 10)
- LYZ (lysozyme)
- KLHL6 (kelch like family member 6)
- LGALS9 (galectin 9)
- PARVG (parvin gamma)
- PLCB2 (phospholipase C beta 2)
- PIK3CG (phosphatidylinositol-4,5-bisphosphate 3-kinase catalytic subunit gamma)
- S100A4 (S100 calcium binding protein A4)
- CCDC88B (coiled-coil and HOOK domain protein 88B)
- ATP2A3 (ATPase sarcoplasmic/endoplasmic reticulum Ca2+ transporting 3)
- RASAL3 (RAS protein activator like 3)
- CIITA (class II major histocompatibility complex transactivator)
- FOXI1 (forkhead box I1)
- C11orf21 (chromosome 11 open reading frame 21)
- MYO1G (myosin IG)
- RPS6KA1 (ribosomal protein S6 kinase A1)
- ADGRG5 (adhesion G protein-coupled receptor G5)
- VAV1 (vav guanine nucleotide exchange factor 1)
- RXFP4 (relaxin family peptide/INSL5 receptor 4)
- KCNQ1 (potassium voltage-gated channel subfamily Q member 1)
- ITGB2 (integrin subunit beta 2)
- IL2RG (interleukin 2 receptor subunit gamma)
- CFAP73 (cilia and flagella associated protein 73)
- RAB44 (RAB44, member RAS oncogene family)
- DOK2 (docking protein 2)
- SLC22A12 (solute carrier family 22 member 12)
- HDC (histidine decarboxylase)
- CIMAP1B (ciliary microtubule associated protein 1B)
- PTPN7 (protein tyrosine phosphatase non-receptor type 7)
- OSM (oncostatin M)
- SPNS3 (SPNS lysolipid transporter 3, sphingosine-1-phosphate (putative))
- ABCA7 (ATP binding cassette subfamily A member 7)
- FGD3 (FYVE, RhoGEF and PH domain containing 3)
- BAG1 (BAG cochaperone 1)
- FERMT3 (FERM domain containing kindlin 3)
- TTLL10 (tubulin tyrosine ligase like 10)
- BTK (Bruton tyrosine kinase)
- AQP5 (aquaporin 5)
- SH3TC1 (SH3 domain and tetratricopeptide repeats 1)
- IRAG2 (inositol 1,4,5-triphosphate receptor associated 2)
- NCKAP1L (NCK associated protein 1 like)
- CSF2RB (colony stimulating factor 2 receptor subunit beta)
- NRROS (negative regulator of reactive oxygen species)
- P2RY8 (P2Y receptor family member 8)
- STAP1 (signal transducing adaptor family member 1)
- TMC6 (transmembrane channel like 6)
- ARHGAP27 (Rho GTPase activating protein 27)
- MYO15B (myosin XVB)
- KCNK7 (potassium two pore domain channel subfamily K member 7)
- P2RX1 (purinergic receptor P2X 1)
- KCNJ1 (potassium inwardly rectifying channel subfamily J member 1)
- SPI1 (Spi-1 proto-oncogene)
- PTPN6 (protein tyrosine phosphatase non-receptor type 6)
- NBEAL2 (neurobeachin like 2)
- SLC34A1 (solute carrier family 34 member 1)
- MFNG (MFNG O-fucosylpeptide 3-beta-N-acetylglucosaminyltransferase)
- SASH3 (SAM and SH3 domain containing 3)
- ARHGAP30 (Rho GTPase activating protein 30)
- RUNX3 (RUNX family transcription factor 3)
- STAT5A (signal transducer and activator of transcription 5A)
- UCP2 (uncoupling protein 2)
- TNFRSF14 (TNF receptor superfamily member 14)
- SYK (spleen associated tyrosine kinase)
- NCF4 (neutrophil cytosolic factor 4)
- FMNL1 (formin like 1)
- CCDC88C (coiled-coil and HOOK domain protein 88C)
- ANKMY1 (ankyrin repeat and MYND domain containing 1)
- AQP2 (aquaporin 2)
- CD74 (CD74 molecule)
- IRF5 (interferon regulatory factor 5)
- TYK2 (tyrosine kinase 2)
- NPHS2 (NPHS2 stomatin family member, podocin)
- DNAJB13 (DnaJ heat shock protein family (Hsp40) member B13)
- NHLRC4 (NHL repeat containing 4)
- ITGB7 (integrin subunit beta 7)
- SIGLEC6 (sialic acid binding Ig like lectin 6)
- PIK3R6 (phosphoinositide-3-kinase regulatory subunit 6)
- ARHGAP4 (Rho GTPase activating protein 4)
- UMOD (uromodulin)
- CYBA (cytochrome b-245 alpha chain)
- LCP2 (lymphocyte cytosolic protein 2)
